microRNA set: TBC1D15
Species: Homo sapiens
Database: miEAA, miRTarBase mature

microRNAs (55):
hsa-let-7b-5p, hsa-miR-1285-3p, hsa-miR-1295b-5p, hsa-miR-130b-5p, hsa-miR-140-3p, hsa-miR-16-2-3p, hsa-miR-17-5p, hsa-miR-1912-3p, hsa-miR-195-3p, hsa-miR-196a-3p, hsa-miR-20a-5p, hsa-miR-25-5p, hsa-miR-3120-3p, hsa-miR-3187-5p, hsa-miR-3190-5p, hsa-miR-338-5p, hsa-miR-369-3p, hsa-miR-371b-5p, hsa-miR-373-5p, hsa-miR-374c-5p, hsa-miR-3926, hsa-miR-423-3p, hsa-miR-4329, hsa-miR-4432, hsa-miR-451b,
hsa-miR-4524a-3p, hsa-miR-4524b-3p, hsa-miR-4684-5p, hsa-miR-4696, hsa-miR-4698, hsa-miR-4768-3p, hsa-miR-4786-5p, hsa-miR-484, hsa-miR-508-5p, hsa-miR-513c-5p, hsa-miR-514b-5p, hsa-miR-5189-5p, hsa-miR-548s, hsa-miR-612, hsa-miR-616-5p, hsa-miR-6501-3p, hsa-miR-6512-3p, hsa-miR-655-3p, hsa-miR-658, hsa-miR-661, hsa-miR-6720-5p, hsa-miR-6746-5p, hsa-miR-6771-3p, hsa-miR-6771-5p, hsa-miR-6849-3p,
hsa-miR-6860, hsa-miR-766-3p, hsa-miR-7703, hsa-miR-888-5p, hsa-miR-939-3p
